ZW10
Homo sapiens, Harmonizome dataset Pathway Commons Protein-Protein Interactions

zw10 kinetochore protein. This gene encodes a protein that is one of many involved in mechanisms to ensure proper chromosome segregation during cell division. This protein is an essential component of the mitotic checkpoint, which prevents cells from prematurely exiting mitosis. [provided by RefSeq, Aug 2011] (NCBI Entrez Gene Database, 9183)

Link: http://www.ncbi.nlm.nih.gov/gene/9183
Set type: interacting protein
Association: protein-protein associations from low-throughput or high-throughput protein-protein interaction data
Measurement: association by data aggregation

Genes (1163):
AARS1, ABCF1, ABI1, ABR, ACACA, ACAP2, ACLY, ACOT11, ACOT13, ACSF2, ACSL4, ACSS2, ACTA2, ACTB, ACTBL2, ACTG1, ACTN1, ACTN4, ACTR3, ADAM10, ADRM1, AFDN, AGK, AGR2, AHNAK,
AIDA, AIMP1, AIMP2, AKR1C1, AKT1S1, ALDH1B1, ALDOA, ALYREF, ANAPC7, ANKFY1, ANKRD11, ANP32B, ANPEP, ANXA1, ANXA11, ANXA2, ANXA3, ANXA4, ANXA5, ANXA6, ANXA7, ANXA9, AP1B1, AP1G1, AP1M2,
AP1S1, AP2A1, AP2A2, AP2B1, AP2M1, AP3B1, AP3D1, AP3M1, AP3S1, APOBEC3C, APP, APPL2, ARAF, ARAP1, ARAP3, ARCN1, ARF1, ARF4, ARF6, ARFGEF1, ARFGEF2, ARFRP1, ARHGAP1, ARHGAP17, ARHGAP18,
ARHGAP35, ARHGAP8, ARHGDIB, ARHGEF1, ARHGEF10L, ARHGEF2, ARHGEF26, ARL1, ARL15, ARL2, ARL5A, ARL6IP1, ARL8A, ARL8B, ARPC3, ARPC4, ARRB1, ASAH1, ASPSCR1, ATG3, ATG5, ATG7, ATM, ATP5F1A, ATP5F1B,
ATP5F1C, ATP6V0C, ATP6V0D1, ATP6V1A, ATP6V1B2, ATP6V1C1, ATP6V1C2, ATP6V1D, ATP6V1E1, ATP6V1G1, ATP6V1H, ATR, BABAM2, BAG2, BAG6, BAIAP2, BAZ1A, BAZ1B, BCAP29, BCAP31, BCCIP, BET1, BIN1, BLOC1S1, BLOC1S2,
BLOC1S4, BLOC1S5, BLOC1S6, BMP2K, BNIP1, BPNT1, BRF2, BROX, BUB1, BUB1B, BZW1, BZW2, C11orf58, C19orf25, C1QBP, CAB39, CACYBP, CADPS2, CALM1, CALR, CAND1, CANX, CAP1, CAPG, CAPZA1,
CAPZA2, CAPZB, CASK, CASP3, CBS, CBX3, CCDC22, CCDC50, CCNB1, CCNB2, CCND1, CCT2, CCT4, CCT5, CD9, CDC23, CDC42, CDC42BPB, CDC42BPG, CDC42SE2, CDC5L, CDIPT, CDK1, CDK11A, CDK4,
CDK5, CELF2, CENPV, CES2, CFL1, CHD3, CHD4, CHEK1, CHMP1A, CHMP1B, CHMP2A, CHMP5, CHMP6, CHP1, CIB1, CISD2, CKAP5, CLASP1, CLASP2, CLCN7, CLIC2, CLIC5, CLN5, CLNS1A, CLPB,
CLTA, CLTB, CLTC, CLTCL1, CNN2, CNOT1, CNPY3, COASY, COG1, COG3, COG4, COG5, COG6, COMMD3, COMT, COPA, COPB1, COPB2, COPE, COPG1, COPG2, COPS2, COPS3, COPS4, COPS5,
COPS6, COPS7A, COPS7B, COPS8, COPZ1, CORO1B, CORO1C, CPLX1, CPNE1, CPNE3, CPSF6, CPSF7, CSE1L, CSNK1A1, CSNK1D, CSNK2A1, CSNK2A2, CSNK2B, CTNNB1, CTNND1, CTSA, CUL2, CUL3, CUL4A, CUX1,
CYFIP1, DAB2, DCTN2, DCTN3, DDX1, DDX18, DDX47, DDX6, DGKK, DGKQ, DHX15, DHX30, DIAPH1, DIDO1, DIMT1, DLD, DNAAF5, DNAJB1, DNM1L, DNM2, DNMBP, DOCK1, DOCK5, DOCK6, DOP1B,
DRG1, DST, DSTN, DTNBP1, DTYMK, DUSP3, DYNC1H1, DYNC1I1, DYNC1I2, DYNC1LI1, DYNC1LI2, DYNLL1, DYNLRB1, ECPAS, ECSIT, EEF1B2, EEF1D, EEF2, EFHD2, EFTUD2, EGFR, EHD1, EHD4, EIF2B1, EIF2B2,
EIF2B3, EIF2B4, EIF2B5, EIF2D, EIF2S3, EIF3B, EIF3F, EIF3K, EIF4A1, EIF4H, EIF5, EIF5B, ELAVL1, ELMO1, ELMO3, EMG1, ENO1, EPB41, EPB41L2, EPB41L5, EPHA2, EPHB2, EPN1, EPS15, EPS8,
EPS8L2, EPS8L3, ERBB3, ERBIN, ERGIC1, ERGIC2, ERGIC3, ERLIN1, ERLIN2, ESPL1, ESYT1, ESYT2, EXOC1, EXOC2, EXOC3, EXOC4, EXOC5, EXOC6, EXOC7, EXOC8, EXPH5, EZR, FANCD2, FANCI, FARSB,
FASN, FAU, FDFT1, FEN1, FERMT1, FERMT3, FGD3, FGD4, FIG4, FLII, FLNA, FLNB, FLNC, FLOT1, FLOT2, FN1, FNBP1L, FNTB, FRMPD3, FSCN1, FUBP1, FUS, G6PD, GAA, GADD45GIP1,
GALC, GALE, GAPDH, GAPVD1, GAR1, GART, GBA1, GBF1, GDI1, GDI2, GIGYF2, GLMN, GLRX3, GLUD1, GLYR1, GM2A, GMPS, GNA11, GNAI1, GNAI2, GNAI3, GNAQ, GNAS, GNB1, GNE,
GOLGA7, GOLIM4, GOLPH3, GOLPH3L, GOLT1B, GOPC, GOSR1, GOSR2, GPA33, GPN1, GPRC5A, GRB2, GRIPAP1, GRTP1, GSK3B, GSTK1, GSTO1, GTPBP1, GTPBP4, H1-5, H2AC1, H2AZ2, H2BC11, H2BC12L, HADHA,
HAUS1, HAUS3, HAX1, HCFC1, HDAC1, HDLBP, HGS, HIP1, HIP1R, HLA-B, HLA-C, HMGA1, HMGB1, HMGB2, HNRNPDL, HNRNPF, HNRNPH2, HNRNPK, HOOK1, HOOK2, HSPA1B, HSPA5, HSPG2, HTT, HUWE1,
IDI1, IGF2BP3, IGF2R, ILF3, ILK, ILKAP, IMPDH2, IPCEF1, IPO4, IPO5, IQGAP1, IQGAP2, IQGAP3, IRF9, IST1, ITGA4, ITGA5, ITGAV, ITGB1, ITPK1, JAK1, KANK2, KARS1, KHDRBS1, KIDINS220,
KIF11, KIF1A, KIF20B, KIF2A, KIF4A, KIF5B, KIFC1, KLC1, KLC2, KLC4, KNTC1, KPNA2, KPNB1, KRT1, KRT10, KRT18, KRT2, KRT31, KRT5, LAMP1, LAMP2, LAMTOR3, LANCL1, LAP3, LASP1,
LCP1, LDHA, LDHB, LEMD3, LGALS1, LGALS4, LGMN, LGR5, LIN7C, LMNA, LMO7, LRBA, LRCH4, LRP10, LRRC59, LSG1, LSM12, LTN1, LYN, MACF1, MAD1L1, MAD2L1, MAP1S, MAP2K2, MAP2K3,
MAP2K4, MAP4, MAP7, MAPK1, MAPK13, MAPK14, MAPK3, MAPK7, MAPK8, MAPK8IP3, MAPKAPK2, MAPKAPK3, MAPRE1, MARK2, MCM2, MCM3, MCM6, MDH2, MDN1, MINPP1, MOB1B, MON2, MOSPD2, MPP1, MROH1,
MRPL13, MRPS23, MRPS28, MRPS34, MRPS6, MRTO4, MSN, MTOR, MVB12A, MVP, MX1, MYH10, MYH11, MYH14, MYH9, MYL12B, MYL4, MYL6, MYL6B, MYO1B, MYO1C, MYO1E, MYO1F, MYO6, MYO7B,
MYOF, NAA15, NAAA, NACA, NADSYN1, NAGLU, NAP1L1, NAPA, NAPG, NARS1, NAT10, NBAS, NCAPG, NCBP1, NCKAP1, NCSTN, NDC80, NDUFA2, NDUFA5, NDUFA9, NDUFS3, NDUFV2, NECAP2, NEDD1, NEDD4,
NEK6, NEK9, NEU1, NF1, NF2, NHP2, NIBAN2, NKIRAS2, NOP58, NPM1, NRAS, NRBP1, NSF, NSMCE3, NTPCR, NUCLEOLIN, NUDC, NUP155, NUP205, NUP210, NUP50, OLA1, OSBP, OSBPL10, OSBPL11,
OSBPL3, OSBPL8, OXSR1, PA2G4, PACSIN2, PAFAH1B2, PAICS, PCBP1, PCNA, PCTP, PCYOX1, PDAP1, PDCD10, PDCD4, PDCD5, PDCD6, PDCD6IP, PDHB, PDIA3, PDIA6, PDLIM5, PDS5A, PDS5B, PDXK, PDZD8,
PELP1, PFKFB2, PFKL, PFKM, PFKP, PGAM5, PGK1, PHB1, PHB2, PHGDH, PHLDA2, PHLDA3, PI4KA, PIAS4, PICALM, PICK1, PIK3C2B, PIK3R1, PIK3R4, PIN1, PIP4K2C, PITPNA, PITPNB, PITPNM1, PKM,
PKN2, PLA2G4A, PLA2G4B, PLCD3, PLEC, PLEK2, PLEKHA1, PLEKHA2, PLEKHA5, PLEKHA7, PLEKHF2, PLEKHG3, PLEKHH1, PLIN3, PLS1, PMF1, POLR1C, POLR2C, PPIA, PPIB, PPID, PPM1A, PPM1B, PPP1CA, PPP1CB,
PPP1R7, PPP1R9B, PPP2CA, PPP2R1A, PPP2R1B, PPP2R2A, PPP4R3A, PPP5C, PPT1, PRAF2, PRDX1, PRDX3, PRDX6, PRKAA1, PRKAB1, PRKAG1, PRKAR2A, PRKCA, PRKCB, PRKCD, PRKDC, PRMT1, PRMT5, PRPF19, PRPF4,
PRPS2, PSAP, PSEN1, PSMA2, PSMA5, PSMA6, PSMB1, PSMB2, PSMB3, PSMB5, PSMC6, PSMD10, PSMD11, PSMD13, PSMG1, PSMG2, PTER, PTGES3, PTK2, PTK2B, PTP4A1, PTP4A3, PTPN1, PTPN6, PTPN9,
PUF60, PYGB, QARS, QKI, RAB10, RAB11A, RAB11B, RAB13, RAB14, RAB17, RAB18, RAB19, RAB1A, RAB1B, RAB20, RAB21, RAB23, RAB25, RAB2A, RAB33B, RAB35, RAB3GAP1, RAB3GAP2, RAB43, RAB5A,
RAB5B, RAB5C, RAB6A, RAB7A, RAB8A, RAB9A, RABAC1, RABEP1, RABL2A, RABL3, RABL6, RAC1, RAC2, RACGAP1, RACK1, RAE1, RALA, RALB, RALY, RAN, RANBP1, RANBP17, RANGAP1, RAP1A, RAP1B,
RAP1GDS1, RAP2B, RAPGEF4, RASL11A, RB1, RBBP4, RBM12, RBX1, RCC1, RCC2, REPS1, RHEB, RHOA, RHOF, RHOG, RHOT1, RHOT2, RIC8A, RIF1, RIMS1, RIN1, RINT1, RMND1, RNH1, ROCK1,
ROCK2, RPA1, RPA2, RPL10A, RPL12, RPL13A, RPL14, RPL15, RPL21, RPL23A, RPL24, RPL27A, RPL28, RPL29, RPL31, RPL35, RPL36, RPL4, RPL5, RPL6, RPL7, RPL8, RPLP2, RPN1, RPS10,
RPS15, RPS16, RPS23, RPS24, RPS25, RPS26, RPS6KA1, RPS6KA3, RPS6KA4, RPS6KA5, RPS7, RRAS, RRAS2, RSF1, RSU1, RTCB, RTN3, RTRAF, RUFY1, RUVBL2, SACM1L, SAR1A, SCAMP1, SCAMP2, SCAMP3,
SCAMP4, SCARB2, SCFD1, SCFD2, SCP2, SCRIB, SCYL1, SDF4, SEC22B, SEC23A, SEC23B, SEC24C, SEC31A, SEC61A1, SEC61B, SEC61G, SEL1L, SELENBP1, SEPTIN10, SEPTIN11, SEPTIN14, SEPTIN2, SEPTIN7, SEPTIN8, SEPTIN9,
SERBP1, SERPINB1, SERPINB6, SET, SF1, SF3A3, SF3B1, SFT2D2, SFT2D3, SGK3, SGTA, SH2D3A, SH3BP1, SH3GL2, SH3GLB1, SH3GLB2, SHB, SHD, SIGMAR1, SIPA1, SKP1, SLC25A1, SLC25A33, SLC30A9, SLC3A2,
SMAD2, SMAD4, SMAP2, SMC1A, SMC2, SMC3, SMC4, SMCHD1, SMG1, SNAP23, SNAP29, SNAPIN, SND1, SNF8, SNPH, SNRNP70, SNRPA, SNRPB, SNRPD3, SNRPE, SNTB2, SNU13, SNX1, SNX12, SNX13,
SNX14, SNX15, SNX17, SNX2, SNX27, SNX3, SNX4, SNX5, SNX6, SNX7, SNX8, SNX9, SPC25, SPECC1L, SPTAN1, SPTBN1, SRI, SRP14, SRP68, SRP72, SRSF1, SRSF3, SRSF9, SSB, SSBP1,
ST13, ST13P4, STAG1, STAG2, STAM, STAMBPL1, STARD10, STARD5, STARD7, STAT1, STAT3, STAT5A, STAT5B, STAT6, STEAP3, STIP1, STK38, STK39, STOM, STOML2, STON2, STRN3, STX12, STX16, STX17,
STX18, STX3, STX4, STX5, STX7, STXBP2, STXBP3, SUB1, SUPT16H, SUPT5H, SWAP70, SYK, SYNCRIP, SYNE2, SYNJ2BP, TAGLN2, TALDO1, TAOK1, TAOK3, TAP1, TAP2, TARS1, TBC1D1, TBC1D10B, TBC1D15,
TBC1D17, TBC1D4, TBC1D9B, TEC, TELO2, TFAM, TFRC, TGFBRAP1, TGM2, TJP1, TJP2, TK1, TKFC, TKT, TLN1, TLN2, TM9SF1, TMED1, TMED10, TMPO, TNFAIP8, TNK1, TNPO1, TOM1, TP53BP2,
TP53I3, TPM3, TPR, TPT1, TPX2, TRAP1, TRAPPC3, TRAPPC4, TRAPPC5, TRIM24, TRIM28, TRRAP, TSC1, TSC22D1, TSG101, TTC19, TTC39B, TTC9C, TTI1, TTLL12, TUBB4B, TUBB6, TUBGCP2, TXLNA, TXLNG,
U2AF1, UBA1, UBC, UBE2L3, UBE2M, UBE2N, UBE2O, UBQLN1, UBXN1, UCHL3, UGGT1, UHRF1, ULK3, UNC45A, UNC93B1, URGCP, USE1, USH1C, USO1, USP15, USP39, USP8, USP9X, VAC14, VAMP3,
VAMP7, VAMP8, VAPA, VAPB, VASP, VAV2, VCL, VIPAS39, VPS11, VPS16, VPS18, VPS25, VPS26A, VPS28, VPS29, VPS33A, VPS33B, VPS35, VPS36, VPS37B, VPS39, VPS45, VPS4A, VPS4B, VPS51,
VPS52, VRK1, VSNL1, VTA1, VTI1A, WASF2, WASH2P, WASHC2A, WASHC4, WASHC5, WASL, WDFY1, WDFY3, WDR11, WLS, XPO1, XPO4, XPO5, XPO7, XPOT, XRCC5, XRCC6, YBX1, YES1, YIF1A,
YKT6, YTHDF2, YWHAB, YWHAE, YWHAG, YWHAH, YWHAQ, YWHAZ, ZFPL1, ZFYVE1, ZWILCH, ZWINT, ZYX
